PMC2853417__F6
Homo sapiens, Harmonizome dataset PFOCR Pathway Figure Associations 2023

Differentially expressed genes in the ERK/MAPK signaling pathway (Pathway Figure Optical Character Recognition, )

Study: PMC2853417
Link: https://pfocr.wikipathways.org/figures/PMC2853417__F6.html
Set type: pathway

Genes (9):
MOS, GRB2, BRAF, RAPGEF4, SRF, STAT3, ARAF, CRK, STAT1
